GO term: 3-demethylubiquinol 3-O-methyltransferase activity
Species: Gallus gallus
Database: Gene Ontology annotations
Description: Catalysis of the reaction: a 3-demethylubiquinol + S-adenosyl-L-methionine = a ubiquinol + S-adenosyl-L-homocysteine + H+.
Identifier: GO:0061542
Synonyms: 3-demethylubiquinol-n 3-O-methyltransferase activity
Parent terms: is a O-methyltransferase activity; is a S-adenosylmethionine-dependent methyltransferase activity
Aspect: molecular function
Evidence codes: IBA biological aspect of ancestor; IEA electronic annotation

Genes annotated directly (1):
- COQ3 (coenzyme Q3, methyltransferase): enables, IEA; IBA
